Gene class: Defense
Species: Homo sapiens
Database: Human Protein Atlas

Genes (53):
- AZU1 (azurocidin 1)
- BPIFA2 (BPI fold containing family A member 2)
- CHGA (chromogranin A)
- CHI3L1 (chitinase 3 like 1)
- DEFA1 (defensin alpha 1)
- DEFA1B (defensin alpha 1B)
- DEFA3 (defensin alpha 3)
- DEFA4 (defensin alpha 4)
- DEFB1 (defensin beta 1)
- DEFB103A (defensin beta 103A)
- DEFB103B (defensin beta 103B)
- DEFB104A (defensin beta 104A)
- DEFB104B (defensin beta 104B)
- DEFB105A (defensin beta 105A)
- DEFB105B (defensin beta 105B)
- DEFB106A (defensin beta 106A)
- DEFB106B (defensin beta 106B)
- DEFB107A (defensin beta 107A)
- DEFB107B (defensin beta 107B)
- DEFB108B (defensin beta 108B)
- DEFB109B (defensin beta 109B)
- DEFB110 (defensin beta 110)
- DEFB113 (defensin beta 113)
- DEFB114 (defensin beta 114)
- DEFB115 (defensin beta 115)
- DEFB116 (defensin beta 116)
- DEFB118 (defensin beta 118)
- DEFB119 (defensin beta 119)
- DEFB121 (defensin beta 121)
- DEFB123 (defensin beta 123)
- DEFB124 (defensin beta 124)
- DEFB125 (defensin beta 125)
- DEFB126 (defensin beta 126)
- DEFB127 (defensin beta 127)
- DEFB128 (defensin beta 128)
- DEFB129 (defensin beta 129)
- DEFB130A (defensin beta 130A)
- DEFB130B (defensin beta 130B)
- DEFB131A (defensin beta 131A)
- DEFB131B (defensin beta 131B)
- DEFB132 (defensin beta 132)
- DEFB134 (defensin beta 134)
- DEFB135 (defensin beta 135)
- DEFB136 (defensin beta 136)
- DEFB4A (defensin beta 4A)
- DEFB4B (defensin beta 4B)
- DNAJC3 (DnaJ heat shock protein family (Hsp40) member C3)
- GNLY (granulysin)
- HTN1 (histatin 1)
- LEAP2 (liver enriched antimicrobial peptide 2)
- SPAG11A (sperm associated antigen 11A)
- SPAG11B (sperm associated antigen 11B)
- SPRR2A (small proline rich protein 2A)
